steatocystoma multiplex
Xenopus laevis, Alliance of Genome Resources disease annotations

A sebaceous gland disease characterized by the presence of multiple benign sebaceous cysts that has material basis in heterozygous mutation in the KRT17 gene on chromosome 17q21.2.

Identifier: DOID:0111556
Synonyms: multiple sebaceous cyst; multiple sebaceous cysts
Parent terms: is a pachyonychia congenita; is a sebaceous gland disease
Evidence codes: IEA electronic annotation

Associated genes (2):
- krt17.S (keratin 17 S homeolog): implicated via orthology, IEA based on KRT17 (Hsa)
- krt17.L (keratin 17 L homeolog): implicated via orthology, IEA based on KRT17 (Hsa)
